Relations of Homo sapiens CCDC14 in curated interaction databases, through Pathway Commons

CCDC14 interacts with AGBL4 (BioGRID) [PMID 36674791]; AMOT (BioGRID) [PMID 34079125]; APP (BIND/BioGRID) [PMID 21832049]; ATF2 (BIND) [PMID 15546613]; ATG16L1 (BioGRID) [PMID 37689310]; ATP5ME (IntAct/BioGRID) [PMID 26496610]; BORCS6 (BioGRID) [PMID 34079125]; CALM1 (BioGRID) [PMID 15840729]; CALM2 (BioGRID) [PMID 15840729]; CALM3 (BioGRID) [PMID 15840729]; CCDC13 (IntAct) [PMID 24816561]; CCDC138 (BioGRID) [PMID 24613305, 34079125]; CCDC18 (IntAct/BioGRID) [PMID 26496610, 34079125]; CCDC183 (IntAct/BioGRID) [PMID 26186194, 28514442, 33961781]; CCDC61 (IntAct/BioGRID) [PMID 26496610]; CCDC66 (BioGRID) [PMID 34079125]; CCDC77 (IntAct/BioGRID) [PMID 26496610, 34079125]; CCNB2 (BioGRID) [PMID 24613305]; CCP110 (IntAct/BioGRID) [PMID 26496610]; CDK1 (BioGRID) [PMID 24613305]; CDK5RAP2 (BioGRID) [PMID 34079125]; CEBPA (BIND) [PMID 15588942]; CEBPD (BIND) [PMID 15588942]; CEBPE (BIND) [PMID 15588942]; CEP128 (IntAct/BioGRID) [PMID 26638075].
CCDC14 interacts with CEP131 (IntAct/DIP/BioGRID) [PMID 26297806, 26496610, 34079125]; CEP135 (IntAct/BioGRID) [PMID 26496610, 26638075, 34079125]; CEP152 (BioGRID) [PMID 34079125]; CEP162 (BioGRID) [PMID 34079125]; CEP192 (IntAct/BioGRID) [PMID 34079125, 35709258]; CEP20 (IntAct/BioGRID) [PMID 26496610]; CEP290 (IntAct/BioGRID) [PMID 26496610, 34079125]; CEP295 (IntAct/BioGRID) [PMID 26496610, 34079125]; CEP350 (BioGRID) [PMID 34079125]; CEP43 (IntAct/BioGRID) [PMID 24613305, 26496610]; CEP55 (BioGRID) [PMID 24613305, 34079125]; CEP63 (IntAct/DIP/BioGRID) [PMID 17043677, 24613305, 26297806, 26638075, 31413325, 32296183 and 1 more]; CEP72 (IntAct/DIP/BioGRID) [PMID 24613305, 26297806, 26496610, 34079125]; CEP85 (BioGRID) [PMID 24613305]; CEP89 (IntAct/BioGRID) [PMID 26638075]; CFAP184 (BioGRID) [PMID 33961781]; CNTRL (IntAct/BioGRID) [PMID 26638075]; CNTROB (BioGRID) [PMID 24613305]; COMMD8 (BioGRID) [PMID 24613305]; CREBBP (BIND) [PMID 15619633]; CSNK1D (IntAct/BioGRID) [PMID 32296183]; CSPP1 (IntAct/BioGRID) [PMID 26496610, 34079125]; CSTPP1 (BioGRID) [PMID 34079125]; DCTN2 (DIP) [PMID 26297806]; DDX6 (IntAct/BioGRID) [PMID 32296183].
CCDC14 interacts with DHRS2 (IntAct/BioGRID) [PMID 30021884]; DNMT1 (BIND) [PMID 15688037]; DNMT3A (BIND) [PMID 15688037]; DNMT3B (BIND) [PMID 15688037]; DUSP16 (BioGRID) [PMID 33961781]; E2F1 (BIND) [PMID 10766737, 11799067]; E2F2 (BIND) [PMID 10766737]; E2F3 (BIND) [PMID 10766737]; E2F4 (BIND) [PMID 10766737, 11799067, 15525513, 15782160]; ELAVL1 (BioGRID) [PMID 19322201]; ELP3 (BIND) [PMID 15616580]; ENTR1 (BioGRID) [PMID 24613305]; EXOC1 (IntAct) [PMID 31413325]; FXR1 (DIP) [PMID 26297806]; GSN (IntAct) [PMID 32814053]; H3-4 (BIND) [PMID 15619633, 16025112]; H4C1 (BIND) [PMID 15688037]; H4C11 (BIND) [PMID 15688037]; H4C12 (BIND) [PMID 15688037]; H4C13 (BIND) [PMID 15688037]; H4C14 (BIND) [PMID 15688037]; H4C15 (BIND) [PMID 15688037]; H4C16 (BIND) [PMID 15688037]; H4C2 (BIND) [PMID 15688037]; H4C3 (BIND) [PMID 15688037].
CCDC14 interacts with H4C4 (BIND) [PMID 15688037]; H4C5 (BIND) [PMID 15688037]; H4C6 (BIND) [PMID 15688037]; H4C8 (BIND) [PMID 15688037]; H4C9 (BIND) [PMID 15688037]; HAUS2 (BioGRID) [PMID 24613305]; HAUS8 (BioGRID) [PMID 24613305]; HDAC1 (BIND) [PMID 15619633, 15688037]; HDAC2 (BIND) [PMID 15619633]; HDAC3 (BIND) [PMID 15619633]; HDAC4 (BIND) [PMID 15619633]; HDAC5 (BIND) [PMID 15619633]; HES1 (BIND) [PMID 15546612]; HOOK2 (IntAct) [PMID 34882091]; HRAS (IntAct) [PMID 32814053]; HYI (IntAct/BioGRID) [PMID 26496610]; IFT57 (BioGRID) [PMID 34079125]; IKBKG (IntAct/BioGRID) [PMID 30561431]; JPH4 (IntAct/BioGRID) [PMID 28514442, 33961781]; JUN (BIND) [PMID 15546613]; KAT2B (BIND) [PMID 15616580]; KDM1A (IntAct/BioGRID) [PMID 23455924, 32296183]; KIAA0753 (IntAct/DIP/BioGRID) [PMID 26297806, 26496610, 26638075, 34079125]; KIAA1328 (IntAct/BioGRID) [PMID 26496610, 34079125]; KIF14 (IntAct/BioGRID) [PMID 26496610].
CCDC14 interacts with KIF5A (BioGRID) [PMID 34079125]; KIF7 (BioGRID) [PMID 34079125]; KIFC3 (IntAct/BioGRID) [PMID 26496610]; KRT18 (BioGRID) [PMID 34079125]; KRT19 (BioGRID) [PMID 34079125]; KRT25 (BIND) [PMID 15546612]; KRT8 (BioGRID) [PMID 34079125]; LRRC49 (BioGRID) [PMID 34079125]; LUC7L2 (BioGRID) [PMID 34079125]; MAGEA1 (IntAct/BioGRID) [PMID 26186194, 26496610, 28514442, 33961781]; MAGEA11 (IntAct/BioGRID/HPRD) [PMID 16189514, 25416956, 29892012, 32296183]; MAGEA9 (BioGRID) [PMID 33961781]; MAGEA9B (BioGRID) [PMID 33961781]; MAGEB4 (IntAct/BioGRID) [PMID 32296183]; MAGED1 (BioGRID) [PMID 24613305]; MAPK14 (IntAct/BioGRID) [PMID 20936779]; MCM10 (IntAct/BioGRID) [PMID 26496610]; MECP2 (BIND) [PMID 14633992]; MED4 (IntAct/BioGRID) [PMID 25281560, 33961781, 34079125]; MIB1 (IntAct/BioGRID) [PMID 26496610, 31462741, 34079125]; MPHOSPH9 (BioGRID) [PMID 24613305, 34079125]; NDC80 (BioGRID) [PMID 34079125]; NIN (BioGRID) [PMID 28718761]; NINL (IntAct/BioGRID) [PMID 26638075, 28718761]; ODF2 (BioGRID) [PMID 34079125].
CCDC14 interacts with ODF2L (BioGRID) [PMID 34079125]; OFD1 (IntAct/BioGRID) [PMID 24613305, 26496610, 26638075, 34079125]; PASK (BioGRID) [PMID 34079125]; PCM1 (IntAct/DIP/BioGRID) [PMID 26297806, 26496610, 26638075, 34079125]; PCNT (BioGRID) [PMID 34079125]; PEX5 (IntAct/BioGRID) [PMID 25416956]; PIAS2 (BIND) [PMID 15580267]; PIBF1 (IntAct/DIP/BioGRID) [PMID 24613305, 26297806, 26496610, 34079125]; PIK3R3 (IntAct/BioGRID) [PMID 25814554]; PLAC9 (IntAct/BioGRID) [PMID 21988832]; PNKP (IntAct/BioGRID) [PMID 32296183]; POC5 (IntAct/BioGRID) [PMID 26638075]; POLR2A (BIND) [PMID 15546612]; PPP2R2B (BioGRID) [PMID 33961781]; PRNP (BioGRID) [PMID 36543142]; RBL2 (BIND) [PMID 15525513]; RBM39 (BioGRID) [PMID 34079125]; RBPJ (BIND) [PMID 15546612]; REST (BIND) [PMID 15035981]; RET (BioGRID) [PMID 26496610, 26638075, 34079125]; RGPD5 (BioGRID) [PMID 34079125]; RGPD6 (BioGRID) [PMID 34079125]; RIGI (BioGRID) [PMID 32513696]; RNF31 (BioGRID) [PMID 24726327]; RNF8 (IntAct/BioGRID) [PMID 32296183].
CCDC14 interacts with RYBP (IntAct) [PMID 34316702]; S100A2 (BioGRID) [PMID 33961781]; S100A4 (BioGRID) [PMID 33961781]; S100A6 (BioGRID) [PMID 33961781]; S100P (BioGRID) [PMID 33961781]; SASS6 (BioGRID) [PMID 34079125]; SCLT1 (IntAct/BioGRID) [PMID 26496610]; SHROOM3 (BioGRID) [PMID 34079125]; SKA3 (BioGRID) [PMID 24613305]; SMARCA4 (BIND) [PMID 15035981, 15616580]; SMARCA5 (BIND) [PMID 15616580]; SMARCC2 (BIND) [PMID 15035981]; SP1 (BIND) [PMID 15619633]; SP3 (BIND) [PMID 15619633]; SPAG5 (DIP/BioGRID) [PMID 24613305, 26297806]; SPICE1 (BioGRID) [PMID 34079125]; SRSF2 (BioGRID) [PMID 34079125]; SSX2IP (IntAct/BioGRID) [PMID 26496610, 34079125]; STIP1 (BioGRID) [PMID 24613305]; SUPT16H (BIND) [PMID 15546612]; SYNE3 (BioGRID) [PMID 34079125]; TBC1D31 (IntAct/BioGRID) [PMID 26496610, 34079125]; TCHP (BioGRID) [PMID 34079125]; TDRD3 (BioGRID) [PMID 29395067]; TEX9 (BioGRID) [PMID 34079125].
CCDC14 interacts with THOC7 (BioGRID) [PMID 24613305]; TPTE2 (IntAct/BioGRID) [PMID 27880917]; TRIM37 (BioGRID) [PMID 24613305, 32908313]; TRIM52 (BioGRID) [PMID 33961781]; TTLL5 (IntAct/BioGRID) [PMID 26496610, 34079125]; TXLNB (IntAct/BioGRID) [PMID 32296183]; UBQLN4 (IntAct/BioGRID/HPRD) [PMID 16713569]; UCHL1 (IntAct/BioGRID) [PMID 19615732]; VAV2 (BioGRID) [PMID 34079125]; WDR62 (DIP) [PMID 26297806]; WDR90 (IntAct/BioGRID) [PMID 26496610]; WRAP73 (BioGRID) [PMID 34079125]; ZWINT (BioGRID) [PMID 24613305].